hmc (part 2 of 2)
Caenorhabditis elegans, WormBase anatomy annotations

Head mesodermal cell, function unknown

Identifier: WBbt:0004697
Parent terms: is a Cell; part of muscular system

Genes expressed here: enriched, WBPaper00056826, continued:
K11H3.4 K12C11.3 K12C11.6 K12C11.7 K12D12.5 K12H4.7 kap-1 kbp-1 kbp-5 kca-1 kcc-2 kcnl-1 kcnl-2 kel-1 kel-8 ketn-1 kin-1 kin-2 kin-20 kin-23 kin-29 kin-4 kin-9 klf-3 klp-10
klp-15 klp-18 klp-3 klp-4 klu-1 knl-1 knl-2 kola-1 kola-2 kola-3 kola-4 kola-5 kqt-2 kreg-1 ksr-1 kvs-2 kynu-1 lact-1 lag-1 lam-1 lam-2 lbp-5 lbp-6 ldh-1 lec-10
lec-11 lec-2 lec-3 lec-7 lec-8 lec-9 lem-3 let-19 let-23 let-522 let-60 let-805 let-99 lev-1 lev-10 lfi-1 lgc-34 lgc-38 lgc-40 lgc-46 lgc-47 lgc-49 lgc-50 lgmn-1 lido-10
lido-14 lido-5 lim-6 lim-8 lin-10 lin-14 lin-2 lin-24 lin-3 lin-41 lin-59 lin-66 linc-11 linc-124 linc-14 linc-2 linc-22 linc-24 linc-55 linc-82 lip-1 lipl-5 lir-3 lite-1 lmp-2
lon-2 lonp-2 lotr-1 lpin-1 lrch-1 lrg-1 lro-1 lron-10 lron-3 lron-7 lrp-2 lsl-1 lsm-3 lst-4 lsy-2 lsy-22 lurp-1 lurp-4 lys-1 lys-2 lys-3 lys-4 M01A8.1 M01G12.9 M01G5.1
M01H9.2 M01H9.3 M01H9.4 M01H9.5 M01H9.6 M02H5.8 M03A8.3 M03D4.4 M04B2.7 M04C3.1 M04C3.5 M04D5.3 M04D8.7 M05B5.1 M05B5.3 M106.2 M116.5 M162.9 M176.5 M28.10 M60.4 M7.12 M7.8 madf-1 madf-4
madf-6 maf-1 magu-2 magu-3 mai-1 mam-8 mans-1 mans-4 maoc-1 math-26 math-27 math-3 math-35 math-4 math-41 max-1 max-2 mbl-1 mboa-2 mbtr-1 mca-3 mccc-1 mcm-10 mcm-2 mcm-3
mcm-5 mcm-7 mct-1 mct-2 mdf-2 mdt-9 mec-1 mec-12 mec-6 mef-2 mei-2 meic-1 mek-1 memi-1 memi-2 men-1 mex-1 mex-6 mfsd-6 mgl-2 mgrn-1 micu-1 mig-14 mig-15 mihp-2
mip-1 mip-2 mir-8199 mis-12 miz-1 mkk-4 mlck-1 mlh-1 mls-1 mnp-1 moc-1 mod-1 mop-25.3 mpk-1 mpz-1 mre-11 mrp-1 mrp-3 mrp-7 mrps-18.C mrt-1 msh-2 msh-5 msh-6 mstr-1
mtch-1 mtcl-1 mtl-1 mtm-6 mul-1 mvk-1 myo-3 myrf-2 nab-1 nac-3 nape-1 nck-1 ncs-1 ncs-2 ncs-3 ncs-7 ncx-4 nduf-2.2 ndx-7 nefr-1 neg-1 nep-11 nep-17 nep-2 nep-22
nex-2 nex-3 nfki-1 nhl-3 nhr-1 nhr-115 nhr-123 nhr-137 nhr-153 nhr-173 nhr-19 nhr-229 nhr-23 nhr-232 nhr-277 nhr-3 nhr-32 nhr-34 nhr-40 nhr-48 nhr-50 nhr-55 nhr-6 nhr-71 nhr-8
nhr-88 nhr-98 nhr-99 nhx-2 nhx-8 nish-1 nkcc-1 nlf-1 nlg-1 nlp-10 nlp-101 nlp-11 nlp-12 nlp-36 nlp-40 nlp-49 nlp-50 nlp-53 nlp-55 nlp-58 nlp-59 nlp-61 nlp-67 nlp-69 nlp-8
nlp-99 nmat-1 nmat-2 nmur-1 nob-1 noca-1 nono-1 nos-1 npa-1 npr-10 npr-11 npr-16 npr-19 npr-23 npr-25 npr-28 npr-33 npr-43 npr-44 npr-6 nprt-1 nrx-1 nspg-10 nspg-13 nspg-14
nspg-6 nspg-7.1 nspg-9 nsph-1.2 nssp-10 nssp-12 nssp-15 nssp-18 nssp-20 nssp-24 nssp-3 nssp-38 nssp-46 nssp-53 nssp-57 nssp-60 nssp-63 nssp-64 nssp-70 nssp-79 nssp-83 nssp-91 nstp-5 nsy-1 nsy-7
ntfc-1 nucb-1 oac-14 oac-31 oac-57 oatr-1 obr-1 obr-3 odc-1 odd-2 oef-1 oig-4 olrn-1 oma-1 oma-2 orc-1 orc-3 orc-4 orc-5 osta-3 pac-1 paic-1 pal-1 pals-17 pals-18
pals-19 pals-23 pals-24 pals-27 pals-34 papl-1 par-1 par-3 parg-1 parn-1 pars-2 pat-2 pat-6 pbo-1 pbo-4 pbo-5 pccb-1 pcdr-1 pch-2 pck-1 pcp-1 pcp-2 pcp-3 pcp-4 pct-1
pcyt-2.2 pde-1 pde-3 pde-4 pde-6 pdf-1 pdhk-2 pdl-1 pef-1 pei-2 peli-1 pept-1 perm-3 pes-4 pfk-1.1 pfn-3 pgal-1 pghm-1 pgl-1 pgl-3 pgm-1 pgp-4 pgrn-1 pha-4 phf-34
pho-1 pho-5 php-3 pid-1 pid-4 pif-1 pig-1 pigt-1 pigv-1 pin-2 pisy-1 pitp-1 pkc-1 pkn-1 plc-1 plk-2 plk-3 plx-1 plx-2 pmp-1 pmp-2 pmp-4 pmr-1 pnk-4 pod-1
pod-2 pole-1 polk-1 pop-1 pot-2 ppk-2 pps-1 ppw-2 pqn-13 pqn-15 pqn-18 pqn-24 pqn-31 pqn-35 pqn-41 pqn-53 pqn-62 pqn-70 pqn-89 prde-1 prdh-1 prg-2 pri-2 prkl-1 prmt-6
prom-1 prx-3 pry-1 pssy-2 ptl-1 ptp-1 ptp-4A2 ptr-2 ptr-24 ptr-6 ptrg-1 puf-11 puf-5 puf-8 pup-2 pvf-1 pxmp-4 pxn-1 pxn-2 pygl-1 pyk-1 R01B10.3 R01H2.7 R02D5.3 R02D5.8
R02E12.4 R02F11.3 R03D7.2 R03H10.1 R05D7.3 R07A4.2 R07C12.2 R07E3.1 R07E3.7 R09B3.6 R09F10.3 R09H10.3 R09H10.5 R102.1 R102.2 R106.6 R106.7 R10E11.5 R10E12.2 R10E8.8 R10H10.3 R119.1 R11A8.1 R12C12.5 R13A5.7
R13D11.10 R13D11.11 R13D11.3 R13H4.2 R13H7.2 R144.10 R148.4 R153.5 rab-10 rab-19 rab-3 rab-30 rab-37 rab-5 rad-51 rad-54.L raga-1 ral-1 rbf-1 rbm-3.1 rcan-1 rcs-1 rde-3 rde-8 rdl-1
rec-1 rec-8 rege-1 rei-2 rfgp-1 rfgp-2 rfip-1 rfs-1 rga-3 rga-4 rgs-2 rgs-3 rgs-4 rgs-6 rhi-1 rib-1 ric-19 ric-4 ric-7 rict-1 rif-1.1 rig-1 rig-6 rimb-1 rin-1
rme-1 rme-2 rmh-1 rmh-2 rnh-1.0 rnh-1.3 rnp-8 rnp-9 rnr-1 rod-1 rog-1 rotr-1 row-1 rpap-3 rpy-1 rsbp-1 rskn-2 rsp-6 rsu-1 rund-1 sad-1 saeg-1 saeg-2 san-1 sas-5
sas-7 sax-3 sax-7 sbt-1 sca-1 scav-1 scav-6 scc-1 scd-1 scd-2 scl-2 scm-1 scpl-1 scyl-1 sdha-2 sdn-1 sds-22 sdz-24 sdz-33 sea-2 sec-10 sec-16A.2 sec-24.1 sec-31 sek-4
sel-8 seld-1 ser-1 ser-3 ser-5 serp-1.1 set-11 set-22 set-24 set-30 set-32 set-5 sfxn-2 sgca-1 sgk-1 shl-1 shw-1 sid-2 sid-3 simr-1 sip-1 sipa-1 skpt-1 skr-2 slc-17.1
slc-17.7 slc-25A10 slc-36.1 slc-36.2 slcf-1 slcr-46.1 slcr-46.2 slfl-3 slfl-4 sli-1 slo-1 slo-2 sma-5 sma-9 smap-1 smd-1 smg-6 smrn-1 sms-2 sms-3 snb-2 snet-1 snn-1 snpc-1.4 snpn-1
snt-1 snt-2 snt-3 snt-6 snx-17 snx-27 soc-2 sol-1 somi-1 sorb-1 sorf-1 sox-4 spc-1 spdl-1 spe-15 spe-29 spe-44 spe-47 spg-7 spo-11 spop-1 spp-1 spp-14 spp-16 spp-22
spp-3 spp-5 sprr-1 sprr-2 spsb-1 spt-16 sptl-2 spv-1 sqr-1 sqst-2 sqv-1 sra-37 srd-3 srd-33 sre-22 sre-23 srgp-1 srh-46 srlf-7 srp-7 srr-4 srr-6 srsx-40 srt-19 srt-20
srt-62 srv-2 srv-7 srw-78 srw-80 srw-86 srx-45 ssr-2 stc-1 stim-1 stn-1 sto-2 sto-4 sto-5 strt-10 sue-1 sulp-7 sulp-8 sun-1 sup-12 sup-35 sup-37 sur-5 sur-7 svh-5
svop-1 swah-1 swm-1 sws-1 swt-6 syd-1 syd-2 syd-9 sydn-1 syg-1 sygl-1 sym-4 syp-1 syp-5 syp-6 syx-2 syx-4 szy-4 T01B4.3 T01D3.3 T01D3.6 T02C5.1 T02D1.8 T02E1.8 T02E9.5
T03D3.5 T03D3.8 T03F6.10 T03F6.3 T03F7.10 T03G6.1 T03G6.3 T04A8.7 T04B8.5 T04F3.1 T04F3.4 T04F8.7 T05B9.1 T05C1.2 T05C3.6 T05D4.2 T05E7.1 T05F1.8 T06F4.1 T07C4.3 T07D3.4 T07E3.3 T07G12.2 T08B1.1 T08B2.11
T08D2.3 T08H10.3 T09B4.5 T09E11.11 T10B10.4 T10B10.8 T10B11.8 T10B5.4 T10C6.15 T10G3.1 T10G3.8 T11F9.1 T11F9.27 T11G6.3 T11G6.7 T12A7.2 T12A7.7 T12D8.5 T13C2.3 T13H5.1 T14B1.1 T14B4.8 T14G11.1 T14G8.3 T15B12.1
T15B7.1 T16G1.7 T16G1.9 T16G12.3 T16H12.1 T16H12.2 T19A6.1 T19C9.8 T19D12.2 T19D12.4 T19D12.6 T19D7.7 T19H12.2 T19H5.4 T20B3.14 T21B4.15 T21C9.13 T21C9.6 T21H3.1 T22D1.5 T22F7.1 T22F7.4 T23B12.6 T23B5.3 T23D8.13
T23E7.2 T23F2.2 T23F4.2 T23G5.2 T24C2.5 T24F1.4 T25B9.3 T25C12.11 T25C12.12 T25C12.5 T25D10.1 T25D10.4 T26A5.2 T26E3.10 T26H5.14 T26H5.4 T26H5.9 T27A10.6 T27F6.10 T27F6.6 T27F6.7 T28A8.3 T28A8.8 T28B8.1 T28D6.4
T28D6.5 T28D9.4 T28F3.8 taf-12 taf-6.2 tag-10 tag-120 tag-180 tag-229 tag-234 tag-272 tag-278 tag-321 tag-335 tag-343 tag-68 tat-2 tax-6 tba-7 tba-9 tbc-16 tbc-7 tbc-8 tcc-1 tdc-1
tent-5 tex-2 tgn-38 thk-1 timm-17B.2 tipn-1 tmc-1 tmed-1 tmed-3 tmem-184 tmie-1 tni-3 toe-2 toe-4 tofu-2 tofu-6 tom-1 tost-1 tpa-1 tpan-1 trak-1 trap-2 tre-3 tric-1B.1 tric-1B.2
trk-1 trp-1 trp-2 trpa-2 trpp-10 trpp-8 trx-3 try-5 try-6 tsen-2 tsp-1 tsp-10 tsp-2 ttbk-7 ttm-5 ttr-10 ttr-16 ttr-17 ttr-23 ttr-26 ttr-34 ttr-37 ttr-44 ttr-45 ttr-46
ttr-48 ttr-49 ttr-5 ttr-50 ttr-51 ttr-6 tts-2 ttx-1 ttyh-1 tub-2 twf-2 twk-12 twk-13 twk-18 twk-29 twk-43 twk-46 twnk-1 txt-13 txt-14 txt-4 txt-5 txt-9 uba-5 ubc-17
ubr-4 ucr-2.3 ufl-1 ufm-1 uggt-1 ugt-1 ugt-17 ugt-18 ugt-2 ugt-22 ugt-24 ugt-26 ugt-45 ugt-48 ugt-5 ugt-50 ugt-54 ugt-62 ulp-5 unc-10 unc-103 unc-104 unc-11 unc-115 unc-13
unc-18 unc-2 unc-22 unc-3 unc-31 unc-32 unc-36 unc-44 unc-49 unc-51 unc-54 unc-58 unc-59 unc-6 unc-63 unc-68 unc-69 unc-70 unc-71 unc-73 unc-75 unc-76 unc-79 unc-83 unc-89
unc-93 unc-95 unc-96 unc-98 unk-1 vab-15 vab-3 vab-8 vab-9 vamp-8 vav-1 vem-1 vha-1 vha-10 vha-12 vha-13 vha-17 vha-18 vha-20 vha-4 vha-6 vha-8 vpat-1 vps-13A vps-13D
vps-16 vps-24 vps-33.1 vps-35 vps-36 vps-8 W01A8.6 W01B11.6 W02D7.11 W02D9.2 W02D9.4 W03F9.2 W03G11.3 W03G11.4 W03H9.2 W04A8.1 W04A8.2 W04A8.9 W04B5.1 W04B5.2 W04B5.3 W04C9.4 W04G5.10 W04G5.12 W04G5.13
W04G5.16 W04G5.7 W04G5.9 W04H10.5 W05B10.4 W05B5.1 W05E10.5 W05F2.3 W05H12.2 W06F12.2 W06F12.3 W06H8.13 W06H8.5 W06H8.6 W07G4.5 W09C3.7 W09D10.4 W09D6.5 W09G3.1 W09G3.6 W10C4.1 W10C8.5 W10G11.19 wago-2 wht-2
wht-7 wrt-5 xdh-1 xnd-1 xpf-1 Y102A11A.2 Y102A11A.3 Y102A5C.2 Y102A5C.36 Y102A5C.5 Y105C5A.12 Y105C5A.13 Y105C5A.15 Y105C5A.17 Y105C5A.24 Y105C5A.26 Y105C5A.28 Y105E8A.1 Y106G6E.4 Y106G6H.1 Y110A7A.15 Y110A7A.21 Y111B2A.2 Y113G7B.14 Y119D3B.21
Y14H12A.2 Y14H12B.2 Y16B4A.2 Y17D7B.4 Y17D7C.3 Y17G7B.22 Y17G9B.4 Y18D10A.11 Y18D10A.3 Y18H1A.11 Y19D10A.4 Y22D7AL.15 Y23H5B.7 Y25C1A.7 Y2H9A.4 Y32F6A.4 Y32F6B.1 Y34B4A.7 Y34D9A.8 Y37D8A.16 Y37E11AL.3 Y37E3.17 Y37F4.15 Y37F4.7 Y37H2A.14
Y37H2A.18 Y38C1AA.6 Y38F2AL.6 Y38H6A.5 Y38H8A.12 Y38H8A.8 Y39A1A.20 Y39B6A.1 Y39G8B.10 Y39G8B.9 Y41D4A.7 Y41D4B.1 Y41E3.5 Y41E3.6 Y41E3.7 Y42H9AR.1 Y42H9B.3 Y43C5A.2 Y43E12A.3 Y43F11A.6 Y43F8B.1 Y43F8B.13 Y43F8B.14 Y43F8B.23 Y43F8B.24
Y43F8C.13 Y44A6D.6 Y45F10B.13 Y46D2A.2 Y46G5A.7 Y46G5A.8 Y46H3C.6 Y47A7.2 Y47D3A.20 Y47D3A.5 Y47D9A.3 Y47G6A.14 Y47G6A.18 Y47G6A.25 Y47G6A.5 Y47G6A.7 Y47G6A.9 Y47H10A.3 Y47H10A.6 Y47H9C.1 Y48C3A.5 Y48G1A.2 Y48G1BL.5 Y48G1BM.8 Y48G8AR.2
Y48G9A.11 Y48G9A.9 Y49E10.16 Y49E10.18 Y49E10.4 Y49F6B.9 Y50D4A.10 Y50D4A.6 Y50E8A.12 Y51A2D.13 Y51F10.4 Y51F10.7 Y51H4A.1 Y51H4A.24 Y51H4A.25 Y51H4A.8 Y52E8A.2 Y53C10A.1 Y53F4B.45 Y53F4B.6 Y54E10BL.3 Y54E2A.7 Y54E2A.8 Y54F10AM.8 Y54F10BM.12
Y54F10BM.13 Y54G11A.1 Y54G11A.14 Y54G11A.3 Y54G2A.10 Y54G2A.26 Y54G2A.36 Y54G2A.41 Y54G2A.45 Y54G2A.52 Y54G2A.73 Y54G9A.5 Y55B1AR.2 Y55B1BR.6 Y55D5A.4 Y55F3AM.21 Y55F3AM.5 Y55F3BR.6 Y56A3A.2 Y56A3A.6 Y56A3A.7 Y57A10A.14 Y57A10A.2 Y57A10A.3 Y57A10A.5
Y57A10A.6 Y57A10A.7 Y57G11B.2 Y57G11C.20 Y57G11C.22 Y57G11C.499 Y57G11C.51 Y58A7A.5 Y59A8B.12 Y59C2A.2 Y59H11AM.4 Y59H11AR.4 Y60A3A.8 Y61A9LA.12 Y61A9LA.5 Y61A9LA.7 Y62E10A.13 Y62E10A.20 Y65A5A.2 Y65B4BL.3 Y65B4BL.4 Y66D12A.16 Y66H1A.5 Y67A10A.7 Y67D8C.12
Y67D8C.6 Y68A4A.13 Y69A2AL.2 Y69A2AR.28 Y69A2AR.32 Y69H2.1 Y69H2.15 Y6E2A.5 Y6E2A.7 Y6G8.2 Y70C5A.3 Y71A12B.14 Y71A12B.18 Y71A12B.19 Y71G12B.23 Y71G12B.28 Y71G12B.35 Y71H2AL.2 Y71H2AM.11 Y73B3A.16 Y73B3A.17 Y73B3A.2 Y73B3B.5 Y73B6BL.23 Y73B6BL.28
Y73E7A.6 Y75B7AR.1 Y80E2A.1 Y82E9BR.10 Y82E9BR.20 Y92H12BL.4 Y92H12BL.5 Y92H12BM.1 Y92H12BR.7 Y97E10AR.1 Y97E10AR.8 Y97E10C.1 Y9C9A.8 zag-1 ZC15.1 ZC15.10 ZC15.3 ZC15.4 ZC15.5 ZC155.4 ZC204.12 ZC239.16 ZC266.1 ZC404.1 ZC434.8
ZC449.5 ZC487.1 ZC581.3 ZC581.9 zer-1 zfh-2 zfp-1 zhp-1 zhp-2 zhp-3 zig-1 zig-10 zig-9 zim-1 zim-2 zim-3 zip-10 zip-3 zip-5 zipt-13 zipt-16 zipt-2.1 zipt-7.1 ZK1010.8 ZK1073.2
ZK1240.2 ZK1290.13 ZK1307.8 ZK131.11 ZK1320.11 ZK1320.2 ZK1320.3 ZK185.5 ZK250.13 ZK265.7 ZK287.1 ZK353.10 ZK418.7 ZK512.11 ZK524.4 ZK550.6 ZK616.5 ZK673.1 ZK673.11 ZK742.6 ZK757.1 ZK757.2 ZK813.4 ZK829.7 ZK829.9
ZK836.3 ZK863.8 ZK896.5 ZK909.6 zmp-1 ztf-14 ztf-15 ztf-22 ztf-6 ztf-9 zyx-1

Genes expressed here: enriched, WBPaper00056826; WBPaper00061651 (10):
act-4, clik-1, far-1, lbp-3, mlc-2, mlc-3, pat-10, T04G9.7, tth-1, Y17D7B.7

Genes expressed here: enriched, WBPaper00056826; WBPaper00061340 (207):
mig-39, smim-14, iglr-3, rabx-5, F53C11.1, lmp-1, ZC247.1, ptrn-1, Y57G11C.8, C55A1.6, tbc-12, F57B7.2, attf-4, Y50D4C.6, gon-2, exoc-7, cnc-11, ptp-3, C13E3.1, snt-5, E02A10.3, tram-1, T05H10.4, samt-1, lgc-26,
frm-5.1, tag-322, mcp-1, T01B6.1, F22G12.4, C53D5.1, C03A3.2, R07E4.1, C54E10.6, rabi-1, ndx-1, Y44A6D.3, F36F2.2, cah-1, rgl-1, C24A3.2, cyp-33B1, uso-1, acl-12, flp-10, nssp-21, D2045.7, mec-2, cdf-1, lim-9,
C03A3.1, esyt-2, ZK380.5, gst-3, gar-3, Y65B4A.8, gmd-2, ric-3, gex-5, acly-2, M199.8, mtcu-2, tbck-1, cpg-3, AH9.1, Y39B6A.5, slcr-46.3, R05G6.10, F21C10.10, cal-4, fbxa-105, ZK563.7, tig-2, F19B10.10, T14B4.3,
C11E4.6, F43C9.2, gly-4, Y47G6A.15, C34F6.10, ttr-53, unc-5, F38G1.3, ostb-1, feh-1, dpsm-1, R12B2.8, R07C3.13, C03F11.4, sqv-5, flp-16, F36D4.5, clc-3, Y62H9A.13, T04C9.1, C27H5.2, glb-16, kin-14, irx-1, C49C8.2,
C06E4.2, lim-7, gst-16, zig-5, Y110A2AL.4, sbsp-1, tppp-1, mfsd-8.2, selt-1.2, cogc-6, egl-2, C08F1.8, tmed-13, snap-29, EEED8.4, clec-265, dgk-4, lin-1, C18A11.3, fbxc-34, tag-273, lst-5, mdt-27, tfg-1, H35B03.1,
atgp-2, tbc-3, unc-80, mtrr-1, mdl-1, F13D12.8, nkb-3, C44B12.9, clec-90, exc-7, ZK816.1, sdpn-1, tol-1, shw-3, E02H4.4, C29H12.2, let-607, B0507.2, npr-4, gst-30, tdrd-3, trx-4, F38B6.6, npr-2, soem-1,
rab-8, C06A12.3, nrsn-1, C39B10.1, lelo-3, unc-1, nstp-10, K04A8.10, B0361.3, sup-1, eat-20, pign-1, R13H4.5, Y44A6C.1, EEED8.12, Y46G5A.15, daf-37, fut-8, rig-3, T11G6.2, faah-4, K09E2.3, unc-9, anc-1, unc-24,
F15B9.10, ets-5, C05D2.8, Y9C12A.1, F55A3.6, M02B1.3, C15H9.4, glr-4, nssp-58, C15H9.9, mbk-2, vab-2, dmsr-3, K08B12.3, cup-4, algn-6, rml-1, T07F12.4, W05F2.6, Y73F4A.1, phy-2, gid-2, inx-11, frpr-4, tsct-1,
F32E10.8, nssp-35, perm-1, col-118, C46C11.3, ttr-21, lgc-28

Genes expressed here: enriched, WBPaper00056826; WBPaper00061651; WBPaper00065841 (15):
avr-14, zmp-4, ncx-1, pll-1, F56D6.16, Y105E8B.9, spp-10, F01F1.3, K11D12.11, K08C7.6, C53B7.3, tsp-8, ZC513.7, mps-2, K11D12.7

Genes expressed here: enriched, WBPaper00056826; WBPaper00061340; WBPaper00061651 (9):
ndua-7 test-1 prp-39 gst-7 cpn-3 anmt-2 hsp-12.3 R13D11.4 glt-1

Genes expressed here: enriched, WBPaper00056826; WBPaper00065841 (60):
- F55C12.4 (uncharacterized protein)
- sfxn-5 (Sideroflexin-5)
- epg-2 (Ectopic P granules protein 2)
- hot-6 (Protein quiver)
- twk-7 (TWiK family of potassium channels protein 7)
- F39F10.4 (Transposase)
- ttr-54 (Transthyretin-like family protein)
- pks-1 (Fatty acid synthase)
- F11C7.6 (UPF0506 domain-containing protein;Venom protein)
- adt-3 (Peptidase M12B domain-containing protein)
- Y6E2A.4 (SUN domain-containing protein)
- crb-1 (uncharacterized protein)
- gcy-11 (Receptor-type guanylate cyclase gcy-11)
- pqn-52 (DUF1080 domain-containing protein)
- Y43F8B.11 (T20D4.11-like domain-containing protein)
- T05H4.15 (F-box associated domain-containing protein;FBA_2 domain-containing protein)
- ikb-1 (Death domain-containing protein)
- B0379.1 (uncharacterized protein)
- M03C11.1 (Protein kinase domain-containing protein)
- crn-7 (Cell-death-related nuclease 7)
- F56D6.17 (pseudo)
- cup-5 (Polycystin cation channel PKD1/PKD2 domain-containing protein)
- F22B7.9 (uncharacterized protein)
- T20F7.5 (pseudo)
- pqn-26 (Glutaredoxin domain-containing protein)
- T12A7.6 (uncharacterized protein)
- best-22 (Bestrophin homolog;Bestrophin homolog 22)
- sphk-1 (Sphingosine kinase 1)
- T19D2.3 (uncharacterized protein)
- R13A5.15 (Serpentine receptor class gamma)
- F22B7.1 (uncharacterized protein)
- Y34B4A.4 (Rap guanine nucleotide exchange factor 1;Ras-GEF domain-containing protein)
- F09B9.5 (SCP domain-containing protein)
- W04G5.5 (PAW domain-containing protein)
- gpa-10 (Guanine nucleotide-binding protein alpha-10 subunit)
- gcy-6 (Receptor-type guanylate cyclase gcy-6)
- F35B3.7 (Leucine-rich repeat-containing protein)
- egl-20 (Protein Wnt)
- K07E8.6 (Cdc37 Hsp90 binding domain-containing protein)
- Y65B4A.2 (Peptidase C1A papain C-terminal domain-containing protein)
- gbb-2 (Gamma-aminobutyric acid type B receptor subunit 2)
- F20D6.8 (GTP-binding protein Rheb)
- H03G16.3 (pseudo)
- idpa-2 (Intrinsically Disordered Protein, class A)
- F11E6.10 (uncharacterized protein)
- sup-18 (Iodotyrosine dehalogenase 1 homolog)
- F09G8.7 (uncharacterized protein)
- rab-11.2 (Ras-related protein Rab-25)
- T01E8.1 (F-box domain-containing protein)
- K06A9.2 (F-box domain-containing protein)
- F35D11.1 (Protein quiver)
- Y47G6A.36 (ncRNA)
- W04G5.8 (Helo_like_N domain-containing protein)
- rga-2 (Rho GTPase-activating protein 20)
- etr-1 (RRM domain-containing protein)
- nhr-54 (Nuclear hormone receptor family member nhr-54)
- F49F1.14 (Membrane protein UL56)
- sup-9 (Two pore potassium channel protein sup-9)
- F01F1.11 (PAP-associated domain-containing protein)
- AC8.1 (pseudo)

Genes expressed here: enriched, WBPaper00056826; WBPaper00061340; WBPaper00065841 (48):
C13C4.6, C13F10.1, C30G4.4, C34B4.3, C34E7.3, C41A3.2, C44B12.3, clc-9, clhm-1, cyp-33C3, dec-7, dpf-1, F10E9.10, F18C5.10, F28H7.2, F41G4.8, F47B8.8, F52D1.2, F54F12.2, fbxb-88, fkb-5, gly-18, gpx-8, hlh-2, hlh-8,
hsp-12.6, K01A2.4, K07H8.12, lec-6, let-268, let-381, nmur-3, oct-1, pals-26, pept-2, R02E4.2, R09A1.3, sqv-3, sqv-4, sqv-6, srg-51, T05C1.1, T14B4.9, tbc-11, unc-120, VC27A7L.1, Y47H10A.4, Y52B11A.4

Genes expressed here: enriched, WBPaper00061340 (294):
T24D5.3, Y47D3A.21, D1054.9, F43G6.8, sac-2, T11B7.2, srdf-2.2, T14G12.11, nipa-1, F17C11.4, T09B4.3, F22B8.7, smp-2, T16G12.4, rabs-5, ina-1, cyn-5, fbxa-41, pigc-1, F26D2.15, srh-50, T22D1.8, crml-1, fbxb-44, galt-1,
scl-14, C18B10.6, hpo-32, sqt-2, dnbp-1, gldi-4, K08C9.5, tag-275, srh-24, frm-2, nas-16, C50F2.5, tap-1, apb-3, srsx-17, srxa-18, ZK856.18, F31D5.7, R07B7.8, crh-2, sec-61.A, sea-1, T18D3.6, ZC8.6, Y52B11A.20,
sdz-27, hil-7, F11A10.6, sms-1, warf-1, ZK742.3, T04F8.2, F18A1.7, nlp-4, gdh-1, clec-92, R07B7.10, F26B1.1, hsp-70, F32D8.14, Y54G2A.11, C43C3.4, F29B9.8, F08B12.4, R06A10.5, C45B11.9, txt-18, F53C3.8, C03B1.1, slcf-2,
Y116A8C.3, F42A9.11, F19B10.2, C44B11.6, K06B9.6, W06B4.1, Y40A1A.3, cyp-33A1, T11G6.4, pqn-96, F35D2.1, T25B9.9, sel-13, lgc-23, K08C7.1, nssp-55, unc-53, F35D2.3, F22B5.5, F38B7.3, C55A1.7, ret-1, C02D5.2, aly-1, F20G2.2,
skat-1, cope-1, smf-1, ugtp-1, C04B4.1, lin-33, T20F5.7, hinf-1, rig-4, T23F11.11, C08A9.3, oac-34, K02D3.1, C14B4.2, C14C10.2, C06B3.6, aff-1, sqv-7, Y38H6C.21, cyp-25A3, gpx-6, C23H5.11, C26D10.4, lido-6, F33G12.6,
lsy-12, K07E3.4, adh-1, fbxb-43, F10G8.8, C44B12.6, C27A7.5, F47B8.2, C36A4.11, gly-10, K04A8.20, K02E2.6, F36F2.8, kin-33, inx-8, cest-13, C05G5.5, ced-6, mlp-1, asp-17, C05E4.12, letm-1, lipl-4, hsp-25, M110.9,
K02E2.11, cex-2, sodh-2, F52D10.4, Y73F8A.5, F53C3.7, ZK353.2, srx-76, plpp-1.3, lin-46, F52D10.2, aagr-4, C55A6.10, srsx-21, gtnt-28, M106.8, C50F2.7, K02D10.3, Y7A5A.8, F20H11.1, frpr-1, nhr-7, dop-4, F19B10.11, acp-1,
aagr-1, copz-1, snx-3, egal-1, imp-2, best-19, K03H1.13, sru-38, R02F2.1, uev-1, srw-23, F07F6.2, C33C12.4, ceh-84, W03G1.5, C50F4.8, sdz-1, str-23, snu-23, nas-28, Y71A12B.10, Y38H6C.20, Y73F4A.2, gsto-2, acs-12,
nhr-281, cdr-4, best-15, F39B2.3, C56C10.9, nas-36, F33G12.3, W02C12.2, efsc-1, chdp-1, M04F3.5, spat-2, ger-1, mig-22, dylt-1, txl-1, fbxb-74, F49A5.10, F23F1.2, eva-1, ttx-7, tspo-1, ZK856.5, F28F9.2, ZK686.3,
T16G12.10, npr-21, Y82E9BL.2, Y57G11C.28, sri-7, F15H9.1, calu-1, C50F4.6, amx-3, ule-3, fbxb-42, aexr-2, T25G12.11, Y38F1A.1, nhx-5, spp-13, dep-1, srt-63, T04A8.18, C31H2.14, gar-2, R06A10.1, F58E6.11, spe-26, golg-2,
unc-37, nlp-56, F38E11.9, qns-1, ltd-1, srd-7, nas-19, npr-22, nxt-1, xbp-1, C31E10.1, fbxa-126, F11D5.1, gld-2, ced-1, W01A11.1, R107.2, str-12, T28C6.11, C46F2.1, clec-180, H09G03.1, gldi-2, cars-1, C36A4.10,
syp-4, F47B8.3, T22C8.4, spe-48, hst-3.1, cpi-2, R05G6.1, F49E8.6, aat-3, mct-4, tsp-12, Y38F1A.2, orai-1, smp-1, lea-1, nlp-71, enpp-1, F07H5.10, cyp-33C12

Genes expressed here: enriched, WBPaper00061651 (6):
- C29F5.1 (START domain-containing protein)
- lev-11 (Levamisole resistant protein 11;Tropomyosin;Tropomyosin isoforms a/b/d/f;Tropomyosin isoforms c/e)
- mlc-1 (Myosin regulatory light chain 1)
- mup-2 (Troponin T)
- spp-15 (Saposin B-type domain-containing protein)
- unc-15 (Paramyosin)

Genes expressed here: enriched, WBPaper00061651; WBPaper00065841 (5):
clik-3, EGAP1.5, strl-1, T22C1.6, Y73B6A.3

Genes expressed here: enriched, WBPaper00065841 (21):
F40F4.7, K06A4.8, ins-13, Y54E5A.2, srw-142, mrpr-1, B0403.3, Y67A10A.2, rpr-1, EGAP1.1, C45E1.5, valv-1, T28A11.17, F26D11.4, smex-1, Y67A10A.11, npr-36, srw-141, sto-3, ckb-3, F55A4.7
